# Pan-microglial cell, Brain, Glioma

Organism: Homo sapiens
Source: CellMarker 2.0
Tissue: Brain
Condition: Glioma

Marker genes (1):
- F4/80: experiment (PMID 33704822)

Papers: A distinct microglial subset at the tumor–stroma interface of glioma. Glia 2021 (PMID 33704822)
